decreased hindbrain size
Mus musculus, Mouse Genome Informatics, Mammalian Phenotype annotations of single-gene genotypes

size reduction or truncation of the part of the brain developed from the posterior of the three primary brain vesicles of the embryonic neural tube from which the metencephalon and myelencephalon are derived

Identifier: MP:0012263
Synonyms: decreased rhombencephalon size; reduced hindbrain size; reduced rhombencephalon size; small hindbrain; small rhombencephalon; truncated hindbrain
Parent terms: is a abnormal hindbrain size
Child terms with annotated genes: hindbrain hypoplasia (2)

Genes whose perturbation gives this phenotype (9):
- Tmem67 (transmembrane protein 67): Tmem67<tm1Dgen>/Tmem67<tm1Dgen> PMID:23283079
- Csnk2a1 (casein kinase 2, alpha 1 polypeptide): Csnk2a1<tm1Dcs>/Csnk2a1<tm1Dcs> PMID:17954558
- Zfp423 (zinc finger protein 423): Zfp423<tm1.2Ngc>/Zfp423<tm1.2Ngc> PMID:16943432
- Pak1ip1 (PAK1 interacting protein 1): Pak1ip1<mray>/Pak1ip1<mray> PMID:23935987
- Itgb1 (integrin beta 1 (fibronectin receptor beta)): Itgb1<tm2Son>/Itgb1<tm2Son> PMID:9553049
- Hgs (HGF-regulated tyrosine kinase substrate): Hgs<tn>/Hgs<tn> PMID:6024256
- Dyrk1a (dual-specificity tyrosine phosphorylation regulated kinase 1a): Dyrk1a<tm1Mla>/Dyrk1a<+> PMID:12192061
- Hsd17b7 (hydroxysteroid (17-beta) dehydrogenase 7): Hsd17b7<tm1Gibo>/Hsd17b7<tm1Gibo> PMID:18669642
- Smg9 (SMG9 nonsense mediated mRNA decay factor): Smg9<em1(IMPC)J>/Smg9<em1(IMPC)J> PMID:27018474

Further genes annotated to more specific terms (1):
- Erf (Ets2 repressor factor)
